ovary adenocarcinoma cell line
Homo sapiens, TISSUES (Jensen lab), knowledge channel; confidence from 1 to 5

Identifier: BTO:0001882
Parent terms: is a adenocarcinoma cell line; is a ovary cancer cell line
Child terms with annotated genes: BG-1 cell (4)
Aspect: BrendaTissueOBO

Genes annotated directly: confidence 4, UniProtKB-RC (4):
- CD47 (CD47 molecule)
- RAMAC (RNA guanine-7 methyltransferase activating subunit)
- TP53 (tumor protein p53)
- TSHR (thyroid stimulating hormone receptor)
